type 1 orexin receptor binding
Bos taurus, Gene Ontology annotations

Binding to a type 1 orexin receptor.

Identifier: GO:0031771
Synonyms: OX1 orexin receptor binding; type 1 hypocretin receptor binding
Parent terms: is a orexin receptor binding
Aspect: molecular function
Evidence codes: IBA biological aspect of ancestor

Genes annotated directly (1):
- HCRT (hypocretin neuropeptide precursor): enables, IBA
